Organism: Arabidopsis thaliana
Source: Gene Ontology annotations
Aspect: biological process
Evidence codes: IBA biological aspect of ancestor; IEA electronic annotation; IMP mutant phenotype

Genes annotated directly (7):
- RTNLB13 (Reticulan like protein B13): acts upstream of or within, IMP PMID:20969742 | involved in, IMP PMID:20424177
- AT4G31080 (integral membrane metal-binding family protein (DUF2296)): involved in, IEA; IBA
- BTI3 (VIRB2-interacting protein 3): involved in, IMP PMID:20424177
- BTI1 (VIRB2-interacting protein 1): involved in, IMP PMID:20424177
- AT2G24330 (integral membrane metal-binding family protein (DUF2296)): involved in, IEA; IBA
- RTNLB3 (Reticulan like protein B3): involved in, IMP PMID:20424177
- BTI2 (VIRB2-interacting protein 2): involved in, IMP PMID:20424177

GO term: endoplasmic reticulum tubular network organization
A process that is carried out at the cellular level which results in the assembly, arrangement of constituent parts, or disassembly of the endoplasmic reticulum (ER) tubular network. The ER tubular network is the ER part that that has membranes with high curvature in cross-section.
Identifier: GO:0071786
Synonyms: endoplasmic reticulum tubular network organisation; ER tubular network organisation; ER tubular network organization
Parent terms: is a endoplasmic reticulum organization
